Seckel syndrome 1
Mus musculus, Rat Genome Database disease ontology annotations

A Seckel syndrome that has material basis in homozygous or compound heterozygous mutation in the ATR gene on chromosome 3q23.

Identifier: DOID:0070007
Synonyms: microcephalic primordial dwarfism 1; microcephalic primordial dwarfism I; nanocephalic dwarfism; SCKL1; Seckel-type dwarfism
Parent terms: is a Seckel syndrome; is a microcephaly; is a Facies; is a Dwarfism
Evidence codes: IMP mutant phenotype; ISO sequence orthology

Genes annotated directly (3):
- Pcnt (pericentrin (kendrin)): ISO from CTD PMID:18157127
- Atr (ataxia telangiectasia and Rad3 related): IMP PMID:19620979; ISO from CTD; ISO from OMIM; 1 more | susceptibility, ISO PMID:12640452
- Cep152 (centrosomal protein 152): ISO from CTD PMID:21131973
